# nitrite transport

Organism: Saccharomyces cerevisiae S288C
Source: Gene Ontology annotations
Aspect: biological process
Evidence codes: IBA biological aspect of ancestor

The directed movement of nitrite into, out of or within a cell, or between cells, by means of some agent such as a transporter or pore.

Genes annotated directly (1):
- YHL008C (uncharacterized protein): involved in, IBA

Identifier: GO:0015707
Parent terms: is a inorganic anion transport; is a nitrogen compound transport
